Organism: Macaca mulatta
Source: Gene Ontology annotations
Aspect: biological process
Evidence codes: IBA biological aspect of ancestor; IEA electronic annotation

Genes annotated directly (6):
- AQP2 (aquaporin 2): involved in, IEA; IBA
- UPK3A (uroplakin 3A): involved in, IBA
- AQP5 (aquaporin 5): involved in, IBA
- AQP4 (aquaporin 4): involved in, IEA; IBA
- CFTR (CF transmembrane conductance regulator): involved in, IBA
- AQP7 (aquaporin 7): involved in, IEA; IBA

Genes annotated directly: involved in, IEA (5):
AQP1, AQP11, AQP12, AQP6, MINDY4

Genes annotated directly: involved in, IBA; IEA (5):
MIP, AQP9, AQP3, AQP10, AQP8

Further genes annotated to more specific terms (5):
HAS2, SLC5A1, HYAL2, AVPR2, PKP1

GO term: water transport
The directed movement of water (H2O) into, out of or within a cell, or between cells, by means of some agent such as a transporter or pore.
Identifier: GO:0006833
Parent terms: is a fluid transport
Child terms with annotated genes: renal water transport (4); transepithelial water transport (3)
